# TG(22:1(13Z)/20:3n6/20:4(5Z,8Z,11Z,14Z))

Organism: Homo sapiens
Source: Harmonizome dataset HMDB Metabolites of Enzymes
Set type: metabolite
Association: protein-metabolite associations by manual literature curation
Measurement: association by literature curation

Genes (34):
- APOA1 (apolipoprotein A1)
- APOA4 (apolipoprotein A4)
- APOA5 (apolipoprotein A5)
- APOB (apolipoprotein B)
- APOC3 (apolipoprotein C3)
- APOE (apolipoprotein E)
- CD36 (CD36 molecule (CD36 blood group))
- CEL (carboxyl ester lipase)
- CES1 (carboxylesterase 1)
- CETP (cholesteryl ester transfer protein)
- CPT1A (carnitine palmitoyltransferase 1A)
- CPT1B (carnitine palmitoyltransferase 1B)
- CPT2 (carnitine palmitoyltransferase 2)
- DGAT1 (diacylglycerol O-acyltransferase 1)
- DGAT2 (diacylglycerol O-acyltransferase 2)
- LIPA (lipase A, lysosomal acid type)
- LIPC (lipase C, hepatic type)
- LIPE (lipase E, hormone sensitive type)
- LIPF (lipase F, gastric type)
- LIPG (lipase G, endothelial type)
- LPL (lipoprotein lipase)
- MGLL (monoglyceride lipase)
- MOGAT1 (monoacylglycerol O-acyltransferase 1)
- MOGAT2 (monoacylglycerol O-acyltransferase 2)
- MOGAT3 (monoacylglycerol O-acyltransferase 3)
- MTTP (microsomal triglyceride transfer protein)
- P4HB (prolyl 4-hydroxylase subunit beta)
- PLB1 (phospholipase B1)
- PNLIP (pancreatic lipase)
- PNLIPRP1 (pancreatic lipase related protein 1)
- PNLIPRP2 (pancreatic lipase related protein 2 (gene/pseudogene))
- PNPLA3 (patatin like domain 3, 1-acylglycerol-3-phosphate O-acyltransferase)
- PNPLA4 (patatin like domain 4, phospholipase and triacylglycerol lipase)
- SLC27A1 (solute carrier family 27 member 1)

Link: http://www.hmdb.ca/metabolites/HMDB51720
